Organism: Drosophila melanogaster
Source: TFLink, small- and large-scale evidence

Targets (63):
Adck1 apolpp Best1 bib brk by CG10555 CG11071-RA CG11357 CG12268 CG13185 CG13800-RA CG18476 CG2493 CG32243 CG32306-RD CG32767 CG32767-RB CG33232-RA CG34346-RD CG43658 CG44569 CG5611 CG8320 CG9399
CG9921 chas CLIP-190 cuff dati Dpit47 Dsp1 Fer1HCH Fer1HCH-RB Fer2LCH Fkbp14 fng for gish GstT4 gw Hexo2 jigr1 Mal-A5 mamo mamo-RC moody Mtl nej papi
Patsas Pex11 ph-p pigs Ptpmeg2 puc RapGAP1 so Sox102F Svil ThrRS Trpm Tsp5D

Transcription factor: Dmel\CG17806 (uncharacterized protein)
